GO term: deoxyadenosine catabolic process
Species: Canis lupus familiaris
Database: Gene Ontology annotations
Description: The chemical reactions and pathways resulting in the breakdown of deoxyadenosine, 2-deoxyribosyladenine, one of the four major nucleosides of DNA.
Identifier: GO:0006157
Synonyms: deoxyadenosine breakdown; deoxyadenosine catabolism; deoxyadenosine degradation
Parent terms: is a deoxyadenosine metabolic process; is a 2'-deoxyribonucleoside catabolic process; is a purine deoxyribonucleoside catabolic process
Aspect: biological process
Evidence codes: IEA electronic annotation

Genes annotated directly (3):
- URAD (ureidoimidazoline (2-oxo-4-hydroxy-4-carboxy-5-) decarboxylase): involved in, IEA
- PNP (purine nucleoside phosphorylase): involved in, IEA
- XDH (xanthine dehydrogenase): involved in, IEA
